Transcription factor: ZNF814 (zinc finger protein 814)
Species: Homo sapiens
Database: ChEA3 tissue library, liver
Content: genes co-expressed with the factor in samples of this tissue

Co-expressed genes (300):
ASB3, PARP15, CFAP54, FTO, HERC2P8, HERC2P5, ZNF587, TMEM212, CYSLTR1, AFF3, C4orf36, CLSTN2, GNRHR2, ACBD7, ODF2L, RP13-213K19.1, WNK4, WDPCP, HNRNPA1P57, SCGB2A2, GSG1, CPB1, NEDD4, MLPH, NBPF6,
ZNF552, RP11-497H16.5, ORC4, ABCC11, FAM27E2, PTPRT, RP11-383B24.3, KLHL33, CELSR1, SYT1, LMX1B, RP5-996D20.3, HMGN1P36, XKR9, MUC16, PBX1, BMPR1B, OPHN1, TGIF1P1, RP11-62L10.1, TTC6, EEF1GP6, RP11-188P8.3, FSIP2, NBPF4,
SLC25A24P2, TBC1D8B, NHSL2, RP11-543P15.1, CEP126, CYP4F23P, SPC25, RP11-153M7.3, RP11-692E14.1, ZNF587B, FRMPD3, FAM241A, HTN1, FABP5P14, LLNLR-304A6.2, RP4-730D4.1, ATP9B, KPNA5, SRARP, SFT2D2, RP11-341G2.3, SLC15A2, PATJ, SYCP2, MIPOL1,
MTND5P24, SPTBN5, IGSF21, ELAPOR1, ASTN2, ZC3H11D, RP11-346M5.1, RP11-452D2.2, SRGAP3, INSYN2A, RET, NPY1R, MORC4, RP11-281P11.1, GYG2P1, RP11-402K9.1, SHISA9, BCL2, SULT1B1, KB-1562D12.2, LONRF2, MTND5P18, COL28A1, FRK, ZNF91,
TMEM106A, RPAP2, TMEM45A, CYP4Z2P, GRAMD4P3, GLIPR1L2, MBOAT2, ST6GALNAC2, ZNF440, MTND5P19, RASSF10, ZNF793, PCDHA4, SLC35E3, ZNF445, RP11-216M21.1, C3orf52, KCNC4, RP5-1000K24.2, BCAS1, GABPB2, ZSCAN30, RP1, MTND5P34, GRAMD4P8,
CACNA1D, MTND5P30, TCTN1, RASEF, SOD1P1, KRTAP4-16, DDX50P1, TRPS1, SLC9A4, AUTS2, ARHGAP32, PAICSP7, NOPCHAP1, INPP5J, SPDEF, MUC1, POLR2J3, MYO7A, LDHAL6CP, PRR36, ZNF8, CCSER1, ZNF264, TP53I11, IRX5,
CYB5R5, COL9A2, AC012513.4, SLC2A11, CIAPIN1P, ANKMY1, CAPN13, TMEM182, INTU, ADAM3A, RPS6KA5, OTUD7B, ZNF431, ZNF506, RAB6C, RP11-124L9.1, CBFA2T2, REV3L, REXO1L1P, ZNF562, TBC1D9, AGO3, ZNF26, NBPF22P, CCDC117,
XRCC2, PROB1, CDKL5, RBPMS2P1, ANKRD20A11P, KIR3DX1, IZUMO2, PDZD2, CRYBB2P1, OR4F13P, SNX18P13, KIF16B, RP11-124L9.2, ATP10B, CCDC122, CASZ1, PKNOX2, VPS13B, HLA-DQA1, PHC3, RBM28, TFAP2A, SCAND2P, SMAD2, RP11-19J5.1,
RP11-586D19.1, RP11-307A17.2, PEX26, MDM4, POU5F1P4, BLOC1S6, SLC4A8, RP11-169L17.3, RP11-169E6.3, AL049794.1, ZNF586, ADCY2, LINC02898, ELOCP33, SPEN, ARID2, ADAMTSL3, ERBB4, WTIP, CRACR2A, CCDC125, RP11-10O17.1, NANOG, AL023806.1, ZNF652,
ARHGAP22, RAD51D, ABCC5, NAIP, LCLAT1, RUNX1, ZNF43, SZT2, RP11-648O15.1, FGF5, PIK3R3, SYNE2, IFT122, GK5, MGAT4C, SMG1P4, TMEM268, FAM227A, ZNF329, RP11-278I4.1, KNOP1P2, CTD-2046J7.1, ZNF382, CHMP7, ATXN3,
ASH1L, CELSR2, KMT2C, MED13L, ABCC12, ZNF101, EYS, ZNF891, GRAMD4P1, ZNF554, PLEKHD1, KMT2D, EPB41L4A, ZNF829, KLF8, RNF213, CATSPER2, MAPT, CTD-2583A14.11, CTD-2245F17.3, ZBTB25, ARFGEF3, RP11-124L9.6, AL133244.1, OR4C1P,
ZNF347, SIPA1L3, ZNF736, LRRC57, FAXC, ZNF766, PRKACG, EVL, ITIH6, ARID1A, ARHGAP40, STMND1, MCF2L2, AC007563.4, SPDYE16, CFAP69, RP11-436M15.1, ZNF875, KAT6B, RP11-434D2.9, HNRNPA3P11, CIROZ, GATA3, KANSL1, TOGARAM2
